Organism: Homo sapiens
Source: Harmonizome dataset HMDB Metabolites of Enzymes
Set type: metabolite
Association: protein-metabolite associations by manual literature curation
Measurement: association by literature curation

Genes (34):
- CPT2 (carnitine palmitoyltransferase 2)
- APOE (apolipoprotein E)
- LIPA (lipase A, lysosomal acid type)
- P4HB (prolyl 4-hydroxylase subunit beta)
- LIPF (lipase F, gastric type)
- MGLL (monoglyceride lipase)
- MOGAT2 (monoacylglycerol O-acyltransferase 2)
- SLC27A1 (solute carrier family 27 member 1)
- LIPG (lipase G, endothelial type)
- APOB (apolipoprotein B)
- PNLIPRP2 (pancreatic lipase related protein 2 (gene/pseudogene))
- APOA1 (apolipoprotein A1)
- CEL (carboxyl ester lipase)
- CES1 (carboxylesterase 1)
- PNLIPRP1 (pancreatic lipase related protein 1)
- DGAT1 (diacylglycerol O-acyltransferase 1)
- CPT1B (carnitine palmitoyltransferase 1B)
- DGAT2 (diacylglycerol O-acyltransferase 2)
- APOA5 (apolipoprotein A5)
- PNPLA3 (patatin like domain 3, 1-acylglycerol-3-phosphate O-acyltransferase)
- APOA4 (apolipoprotein A4)
- MTTP (microsomal triglyceride transfer protein)
- LPL (lipoprotein lipase)
- MOGAT3 (monoacylglycerol O-acyltransferase 3)
- LIPC (lipase C, hepatic type)
- LIPE (lipase E, hormone sensitive type)
- PNPLA4 (patatin like domain 4, phospholipase and triacylglycerol lipase)
- CETP (cholesteryl ester transfer protein)
- MOGAT1 (monoacylglycerol O-acyltransferase 1)
- PLB1 (phospholipase B1)
- PNLIP (pancreatic lipase)
- CPT1A (carnitine palmitoyltransferase 1A)
- APOC3 (apolipoprotein C3)
- CD36 (CD36 molecule (CD36 blood group))

Gene list: TG(20:2n6/20:3n6/o-18:0)
Link: http://www.hmdb.ca/metabolites/HMDB53510
